Organism: Canis lupus familiaris
Source: Gene Ontology annotations
Aspect: biological process
Evidence codes: IBA biological aspect of ancestor; IEA electronic annotation

Genes annotated directly (1):
- BPIFB1 (BPI fold containing family B member 1): involved in, IBA; IEA

Genes annotated directly: involved in, IEA (4):
TRIM32, NR1D1, TAX1BP1, MFHAS1

GO term: negative regulation of toll-like receptor 4 signaling pathway
Any process that stops, prevents, or reduces the frequency, rate, or extent of toll-like receptor 4 signaling pathway.
Identifier: GO:0034144
Synonyms: negative regulation of TLR4 signaling pathway; negative regulation of toll-like receptor 4 signalling pathway
Parent terms: is a negative regulation of immune system process; is a negative regulation of signal transduction; is a regulation of toll-like receptor 4 signaling pathway
Regulates: negatively regulates toll-like receptor 4 signaling pathway
